Organism: Homo sapiens
Source: GenCC gene-disease validity submissions

Genes (1):
- EPS8L3 (EPS8 signaling adaptor L3): limited (autosomal dominant, G2P) PMID:23099647

Disease: hypotrichosis 5
Identifier: MONDO:0013017
